InterPro Predicted Protein Domain Annotations
Organism: Homo sapiens
Source: Harmonizome
Protein domains predicted for gene products based on sequence similarity to known domain signatures

## Extracellular matrix 1
Genes: ECM1

## Runt domain
Genes: RUNX1, RUNX2, RUNX3

## WASH complex subunit FAM21
Genes: WASHC2A, WASHC2C

## Orn/DAP/Arg decarboxylase 2, C-terminal
Genes: AZIN1, AZIN2, ODC1

## GINS complex, subunit Psf3
Genes: GINS3

## Testis-expressed sequence 37 protein
Genes: SPMIP9

## SUN domain-containing protein 3
Genes: SUN3

## Nucleotide sugar epimerase
Genes: GALE

## ATPase, F1 complex, delta/epsilon subunit, N-terminal
Genes: ATP5F1D

## Zinc-finger domain of monoamine-oxidase A repressor R1
Genes: CDCA7, CDCA7L

## Ribosomal protein L22/L17, conserved site
Genes: RPL17

## Plasminogen activator inhibitor 1 RNA-binding protein
Genes: SERBP1

## RNA 3'-terminal phosphate cyclase domain
Genes: RCL1, RTCA

## SDA1 domain
Genes: SDAD1

## Digestive organ expansion factor, predicted
Genes: UTP25

## Treacher Collins syndrome, treacle
Genes: TCOF1

## Hydroxymethylglutaryl-CoA reductase, class I/II, NAD/NADP-binding domain
Genes: HMGCR

## Ribosomal protein S5, N-terminal, conserved site
Genes: MRPS5, RPS2

## V-set and immunoglobulin domain-containing protein 1
Genes: VSIG1

## Sorting nexin-8
Genes: SNX8

## Neuritin family
Genes: NRN1, NRN1L

## Cysteine synthase/cystathionine beta-synthase, pyridoxal-phosphate attachment site
Genes: LOC102724560

## tRNA/rRNA methyltransferase, SpoU type
Genes: MRM1, MRM3, TARBP1

## Acyl-coenzyme A oxidase, N-terminal
Genes: ACOX1, ACOX2

## NAD(P) transhydrogenase, alpha subunit
Genes: NNT

## Myb/SANT-like DNA-binding domain-containing protein 4
Genes: MSANTD4

## Glycerol-3-phosphate dehydrogenase, NAD-dependent, C-terminal
Genes: GPD1, GPD1L

## Nuclear fragile X mental retardation-interacting protein 1, conserved domain
Genes: NUFIP1

## ATP-citrate lyase/succinyl-CoA ligase
Genes: ACLY, SUCLA2, SUCLG1, SUCLG2

## Fzo/mitofusin HR2 domain
Genes: MFN1, MFN2

